Organism: Drosophila melanogaster
Source: Gene Ontology annotations
Aspect: molecular function
Evidence codes: IDA direct assay; IEA electronic annotation; IGI genetic interaction; ISS sequence or structural similarity; NAS non-traceable author statement; TAS traceable author statement

Genes annotated directly (7):
- bsk (basket): enables, IEA
- Erk7: enables, IEA
- nmo (nemo): enables, IEA
- p38a: enables, TAS PMID:10878576; IGI with SGD:S000004103 PMID:9417090; IDA (has input bsk) PMID:9584193; IEA; 1 more
- p38b: enables, NAS PMID:10878576; IDA (has input jub) PMID:27402810; IDA (has input bsk) PMID:9584193; IEA
- p38c: enables, IDA (has input FB:FBgn0265193; part of p38MAPK cascade) PMID:25254641; IEA
- rl (rolled): enables, IDA (has input PTP-ER) PMID:10394362; IDA (has input pnt; has input aop) PMID:11357138; IDA (has input pnt) PMID:16362034; IDA PMID:7601354; 4 more

GO term: MAP kinase activity
Catalysis of the reaction: protein + ATP = protein phosphate + ADP. This reaction is the phosphorylation of proteins. Mitogen-activated protein kinase; a family of protein kinases that perform a crucial step in relaying signals from the plasma membrane to the nucleus. They are activated by a wide range of proliferation- or differentiation-inducing signals; activation is strong with agonists such as polypeptide growth factors and tumor-promoting phorbol esters, but weak (in most cell backgrounds) by stress stimuli.
Identifier: GO:0004707
Synonyms: ERK1; mitogen activated kinase activity
Parent terms: is a protein serine/threonine kinase activity
Child terms with annotated genes: JUN kinase activity (1)
